Organism: Mus musculus
Source: Enrichr library Allen Brain Atlas
Set type: genes expressed above or below the brain average in a brain structure
Resource: http://www.brain-map.org/

Up-regulated or higher (301):
Aanat, Aass, Abca7, Abtb2, Acbd3, Accs, Acrbp, Adam19, Adamdec1, Adgre1, Adora3, Agr2, Ahsg, Angptl6, Ankar, Apoa5, Apobec4, Arhgef37, Arl5b, Asb11, Asb9, Tat, Atp4a, Axin1, Bbs10,
Bckdk, Best2, Bik, Bpifa3, C10ORF2, C16ORF58, C16ORF62, C16ORF78, C1ORF74, C20ORF195, C2cd4a, C8ORF59, C8ORF74, Casp8ap2, Cass4, Cav1, Ccdc34, Ccl1, Ccne2, Ccr6, Ccs, Cd300lf, Cd48, Cdca4, Cideb,
Cln8, Cops9, Crppa, Crygs, Cxcl10, Cyp1b1, Cyp2r1, Dbh, Dck, Dcn, Ddx60, Dkk4, Dlx2, Dmrta1, Dnai7, Dock8, Dok4, Dpysl4, Elof1, Engase, Epgn, Ephx3, Eppin, Esyt1, Etv3,
Evx2, Exosc1, F11, Fam111a, Fam169a, FAM90A1, Fance, Fars2, Fbxo17, Fcgbp, Fgf20, Fmn1, Folr2, Foxr1, Frem2, Frs3, Fshb, Galnt12, Galnt4, Gba1, Gemin5, Ghrh, Ghsr, Gjd2, Gls,
Gna14, Gp9, Gpha2, Gpr157, Gpr183, Gpx7, Grap2, Grin3b, Gsdme, Gtf3a, H3c8, Hars1, Hcrtr1, Hectd3, Herc6, Hilpda, HLA-A, Hmx1, Htr7, Hycc2, Il12rb1, Il17f, Il18rap, Il6ra, Ing1,
Irf6, Irgm1, Jak3, Junb, Kcna10, Kcna7, Kcng1, Kctd5, Kdm5d, Khk, Klf1, Klhl24, Krt28, Krt4, Krt73, Lims1, Lrrc69, Lrriq4, Lsm2, Lsp1, Ly6g6d, Lyzl6, Mall, Mapk12, Mboat1,
Mc3r, Mcc, Mefv, Mmp3, Mospd3, Mrpl30, Mrpl33, Mrps11, Ms4a13, MS4A6A, Msgn1, Msto1, Mtap, Myb, Neu2, Nfe2l2, Nod2, Nodal, Myc, Nr1h3, Nrg3, Nrg4, Nudcd2, Oas3, Or13a1,
Or13g1, Or4c3, Or4m1, P2rx3, Pak2, Pak4, Parp16, Parvb, Patl2, Pax9, Pcdhb2, Pcyt1b, Pde8a, Phkg1, Pigx, Pilrb1, Pkd1l3, Pkhd1l1, Plg, Plxna3, Poc1b, Pou2f3, Pou4f1, Pou4f3, Prkab1,
Prkd3, Prrx2, Prss35, Prss41, Prss42, Pspn, Pter, Ptpn18, Ptprm, Ptprt, Pus7, Rab32, Rap2c, Rbm4b, Rbms1, Rcc1l, Relb, Rgs19, Rgsl1, Rnf213, Rpap1, Rspo3, Rwdd2b, S1pr4, Samd3,
Saxo4, Scn9a, Sema4a, Setbp1, She, Shh, Shq1, Siah3, Siglece, Slc10a5, Slc11a2, Slc15a5, Slc16a6, Slc18a1, Slc1a7, Slc22a15, Slc33a2, Slc44a3, Slc4a8, Slc6a14, Smpx, Snx8, Spaca4, Spint4, Srms,
St8sia4, Stambpl1, Stox1, Sycn, Sycp3, Taf1d, Taf5, Tap1, Tas1r3, TAS2R1, TAS2R16, TAS2R60, Tbx15, Thada, Thtpa, Tigd4, Tiprl, Tmc4, Tmco5a, Tmem117, Tmtc2, Tnfrsf11b, Tnfsf18, Tnnt2, Top2a,
Tph2, Trdn, Trim28, Trim36, Tstd1, Ttc34, Ttc9c, Tyms, Unc93a, Usp18, Vegfd, Wdfy4, Wdr27, Wdr72, Wdr89, Wnt10b, Wnt2b, Wnt3, Wnt4, Xpnpep2, Zfp618, Zfp69, ZNF362, ZNF408, ZNF559-ZNF177,
Zp2

Down-regulated or lower (300):
Setdb1 Ugt2a2 Cnot10 Tnrc6b Sqor Igfbpl1 Gpx8 Nxph3 Gprc5c Vgll2 Dctn1 Katnal1 Pdzd4 Ano1 Srsf7 Usp4 ZNF91 Hsd17b4 Rangap1 Hnrnpu Fbxo4 Csf1r Rtn4 Pcdha6 Slc16a11
Nucks1 Aldh3a2 Neurl3 Rmi1 Dis3l2 Dpy19l3 Spock3 Prrc2a Agbl5 Slc17a9 Nob1 Pgpep1 Alcam Cd47 Sdccag8 Ect2 Foxj2 Ereg Tm4sf20 Ncln Atg13 Vps52 Oxnad1 Kmt5b Zp1
Egfl7 Egfr E2f1 Cdk17 Whr1 C10ORF54 C4ORF17 Unc45a Chd3 Pes1 Klf4 Trpa1 Dnm1 Rictor Sh3pxd2b Eif4ebp1 Anapc16 Retreg2 Atp13a1 Pcmtd2 Wnt3a Lrrc4b Blk Sec61a1 F2rl1
Pisd Serpinb11 Tex9 Clk4 Mettl25b Acvrl1 Tjp2 Ifnar1 Fbxo25 Stk16 Bbs9 Nop2 Thrap3 Prpf6 Scly Sergef Wtip Or10w1 Pkm Inpp1 Zfp12 Rnf141 Dgat2 Metap2 Ubp1
Slc16a13 Sobp Atp6v0a2 Ncoa1 C9ORF152 Eif2ak2 Chrnb2 Ndel1 Arhgef6 Itm2b Dhrs7b Banp Rpgr Dusp23 Il1rn CYP21A2 Zfp664 Nedd8 Unc13b Lrrtm1 Rbbp7 Tbc1d13 Pigyl Kansl1 Ctsf
Atat1 Slc25a18 Slc6a1 Myt1l Elmo2 Kirrel3 Ccdc158 Dnase1l3 Mtmr4 Gamt Olah Abhd13 Pcdha7 Sgms1 Gsg1 Ifrd2 Otud6a Itpr1 Atp1b2 Eef1g Neu3 Utp23 Lztr1 Cavin3 Asrgl1
Mpv17l2 Tef Fermt2 Actb Bclaf1 1700024G13Rik Plagl1 Ca5a Barhl2 Naa35 Nr2f2 Clic1 Esco1 Matr3 Tsku Hmgn1 Tspyl1 Iffo2 Fam20b Rnasek Arhgap28 Rp1l1 Macroh2a1 Kat2a Plcl2
Pkd1 Kdm5b Fcsk Tbc1d10a Gapvd1 Mvp Oaf Gria2 Fkbp1a Psd2 Commd7 Zdhhc7 Cpsf7 Mat2a Api5 Cilk1 Cntrob Exosc10 Paf1 ZNF644 Gabra1 Agxt Slc71a2 Cdc27 Esam
Med29 Cpox Cul2 Fxr2 Gja1 Hacl2 P4hb Atf7ip Amotl2 Rpf2 Rhpn2 KIAA1598 Ccnl2 Dnajc4 Sidt2 Ahsa1 C6ORF201 Shank2 ZNF780A Zhx2 Senp2 Svbp Xrcc2 Ift38 Itgb8
Pglyrp1 Pdx1 Vash1 Cdk5r2 Slc10a2 Fam133b Kcnj9 Pigl Cdx1 Gga1 Hmg20a Rpl11 ZNF43 Eps8l2 Ptprn2 Rsbn1 Alas1 Sdhc Rbm45 Rln1 Hsp90ab1 Tafa3 Csnk2a1 Rnf135 Nono
Tmem245 Olfml3 Spg21 Sike1 Mlf2 Mprip Itgb7 Plec C1ORF54 Cyba C1qc Sorcs3 Or56a3 Psmb11 Hnrnpl Srsf6 Sap130 Fxn Gjc1 Pank3 Kcnf1 Flcn Tbc1d20 Tpsg1 St8sia2
Nhlh2 Syne2 Tubgcp5 Cert1 Trappc9 Slc1a3 Ilk Rgs13 Pcdhga8 Mrpl2 Commd3 Fam32a ZNF334 Ndufb11 Spata1 Tmc8 C1qa Ccdc28a Eif3c Vtn Cirsr Rars2 Acox1 CES3 Hnrnph1

Gene list: intermediate stratum of r8BL
